# oxidoreductase activity, acting on the CH-CH group of donors, NAD or NADP as acceptor

Organism: Gallus gallus
Source: Gene Ontology annotations
Aspect: molecular function
Evidence codes: IEA electronic annotation

Catalysis of an oxidation-reduction (redox) reaction in which a CH-CH group acts as a hydrogen or electron donor and reduces NAD or NADP.

Genes annotated directly: enables, IEA (6):
PTGR1, SRD5A3, LBR, DHCR7, DHCR24, PTGR2

Further genes annotated to more specific terms (19):
- AKR1D1 (aldo-keto reductase family 1 member D1)
- BLVRA (biliverdin reductase A)
- DECR1 (2,4-dienoyl-CoA reductase 1, mitochondrial)
- DECR2 (2,4-dienoyl-CoA reductase 2, peroxisomal)
- DHDH (dihydrodiol dehydrogenase)
- DHRSX (dehydrogenase/reductase X)
- DPYD (dihydropyrimidine dehydrogenase)
- DUS1L (dihydrouridine synthase 1 like)
- DUS2 (dihydrouridine synthase 2)
- DUS3L (dihydrouridine synthase 3 like)
- DUS4L (dihydrouridine synthase 4 like)
- FASN (fatty acid synthase)
- LOC424491
- MECR (mitochondrial trans-2-enoyl-CoA reductase)
- PECR (peroxisomal trans-2-enoyl-CoA reductase)
- SRD5A1 (steroid-5-alpha-reductase, alpha polypeptide 1 (3-oxo-5 alpha-steroid delta 4-dehydrogenase alpha 1))
- SRD5A2 (steroid 5 alpha-reductase 2)
- TECR (trans-2,3-enoyl-CoA reductase)
- ZADH2 (zinc binding alcohol dehydrogenase domain containing 2)

Identifier: GO:0016628
Parent terms: is a oxidoreductase activity, acting on the CH-CH group of donors
Child terms with annotated genes: Delta24(24-1) sterol reductase activity (1); biliverdin reductase [NAD(P)H] activity (1); 2,4-dienoyl-CoA reductase (NADPH) activity (2); enoyl-[acyl-carrier-protein] reductase [NAD(P)H] activity (2); dihydropyrimidine dehydrogenase (NADP+) activity (1); trans-2-enoyl-CoA reductase (NADPH) activity (2); 2-alkenal reductase [NAD(P)H] activity (1); enone reductase activity (4); trans-1,2-dihydrobenzene-1,2-diol dehydrogenase activity (1); 15-oxoprostaglandin 13-reductase [NAD(P)+] activity (3); 7-dehydrocholesterol reductase activity (1); Delta14-sterol reductase activity (1); Delta24-sterol reductase activity (1); polyprenol reductase activity (1); very-long-chain enoyl-CoA reductase activity (2); RNA dihydrouridine synthase activity (4); polyprenol dehydrogenase (NAD+) activity (1); dolichal reductase (NADPH) activity (1); polyprenal reductase activity (1)
